GO term: L-ornithine transmembrane transporter activity
Species: Gallus gallus
Database: Gene Ontology annotations
Description: Enables the transfer of L-ornithine from one side of a membrane to the other. L-ornithine is 2,5-diaminopentanoic acid.
Identifier: GO:0000064
Parent terms: is a L-amino acid transmembrane transporter activity
Aspect: molecular function
Evidence codes: IBA biological aspect of ancestor; IEA electronic annotation

Genes annotated directly (4):
- SLC7A2 (solute carrier family 7 member 2): enables, IBA
- SLC7A1 (solute carrier family 7 member 1): enables, IBA; IEA
- SLC7A3 (solute carrier family 7 member 3): enables, IEA
- LACAAT2L (low affinity cationic amino acid transporter 2-like): enables, IBA
